microRNA set: Pre-eclampsia
Species: Homo sapiens
Database: miEAA, MNDR precursor

microRNAs (543):
hsa-mir-376a-1, hsa-mir-505, hsa-mir-635, hsa-mir-147b, hsa-mir-128-1, hsa-mir-10b, hsa-mir-362, hsa-mir-103b-2, hsa-mir-367, hsa-mir-320c-1, hsa-mir-326, hsa-mir-382, hsa-mir-500a, hsa-mir-197, hsa-mir-520b, hsa-mir-660, hsa-mir-345, hsa-mir-181b-2, hsa-mir-23a, hsa-mir-181a-1, hsa-mir-200c, hsa-mir-132, hsa-mir-601, hsa-mir-497, hsa-mir-433,
hsa-mir-146a, hsa-mir-610, hsa-mir-139, hsa-mir-323a, hsa-mir-551a, hsa-mir-638, hsa-mir-27b, hsa-mir-1323, hsa-mir-30c-2, hsa-mir-423, hsa-mir-548b, hsa-mir-513c, hsa-mir-137, hsa-mir-483, hsa-mir-488, hsa-mir-922, hsa-mir-625, hsa-mir-942, hsa-mir-1-2, hsa-mir-1233-2, hsa-mir-484, hsa-mir-194-2, hsa-mir-1285-2, hsa-mir-2110, hsa-mir-1302-7,
hsa-mir-302f, hsa-mir-1305, hsa-mir-514a-3, hsa-mir-129-2, hsa-mir-1285-1, hsa-mir-642a, hsa-let-7i, hsa-mir-331, hsa-mir-596, hsa-mir-744, hsa-mir-30a, hsa-mir-521-1, hsa-mir-181b-1, hsa-mir-490, hsa-mir-378i, hsa-mir-668, hsa-mir-34b, hsa-mir-378a, hsa-mir-450a-1, hsa-mir-524, hsa-mir-99b, hsa-mir-216a, hsa-mir-138-1, hsa-mir-1471, hsa-mir-550b-1,
hsa-mir-378d-1, hsa-mir-1247, hsa-mir-520c, hsa-mir-873, hsa-mir-205, hsa-mir-141, hsa-mir-204, hsa-mir-519d, hsa-mir-491, hsa-mir-1322, hsa-mir-9-1, hsa-mir-135a-1, hsa-mir-659, hsa-mir-941-3, hsa-mir-144, hsa-mir-200a, hsa-mir-516a-2, hsa-mir-514a-2, hsa-mir-769, hsa-mir-302c, hsa-mir-302a, hsa-mir-377, hsa-mir-181c, hsa-mir-21, hsa-mir-15b,
hsa-mir-495, hsa-mir-376c, hsa-mir-3940, hsa-mir-16-2, hsa-mir-583, hsa-mir-10a, hsa-mir-100, hsa-mir-509-3, hsa-mir-193b, hsa-mir-140, hsa-mir-1179, hsa-mir-642b, hsa-mir-595, hsa-mir-337, hsa-mir-655, hsa-mir-1302-1, hsa-mir-516a-1, hsa-mir-218-1, hsa-mir-493, hsa-mir-378g, hsa-mir-1236, hsa-mir-124-1, hsa-mir-125b-1, hsa-mir-1299, hsa-mir-1234,
hsa-mir-1227, hsa-mir-1-1, hsa-mir-2355, hsa-mir-196b, hsa-mir-760, hsa-mir-188, hsa-mir-1271, hsa-mir-1273c, hsa-mir-520f, hsa-mir-515-2, hsa-mir-935, hsa-mir-519a-1, hsa-mir-151a, hsa-mir-124-2, hsa-mir-1293, hsa-mir-1246, hsa-mir-183, hsa-mir-422a, hsa-mir-107, hsa-mir-1302-4, hsa-let-7g, hsa-mir-185, hsa-mir-622, hsa-mir-193a, hsa-mir-521-2,
hsa-mir-506, hsa-mir-194-1, hsa-mir-320d-1, hsa-mir-1290, hsa-mir-92a-2, hsa-mir-300, hsa-mir-544b, hsa-mir-127, hsa-mir-526a-2, hsa-mir-432, hsa-mir-374a, hsa-mir-648, hsa-mir-564, hsa-mir-591, hsa-mir-1224, hsa-let-7a-1, hsa-mir-567, hsa-mir-512-2, hsa-mir-561, hsa-mir-515-1, hsa-mir-199a-1, hsa-mir-513a-2, hsa-mir-3151, hsa-mir-584, hsa-mir-3179-1,
hsa-mir-1231, hsa-mir-148a, hsa-mir-323b, hsa-mir-628, hsa-mir-519a-2, hsa-mir-221, hsa-mir-30e, hsa-mir-599, hsa-mir-598, hsa-mir-128-2, hsa-mir-25, hsa-mir-210, hsa-mir-654, hsa-mir-101-1, hsa-mir-4306, hsa-mir-338, hsa-mir-130b, hsa-mir-1260a, hsa-mir-122, hsa-mir-513b, hsa-mir-1245a, hsa-mir-612, hsa-mir-518c, hsa-mir-449c, hsa-mir-4257,
hsa-mir-485, hsa-mir-28, hsa-mir-3163, hsa-mir-34c, hsa-mir-509-1, hsa-mir-187, hsa-mir-874, hsa-mir-498, hsa-mir-320b-2, hsa-mir-184, hsa-mir-301b, hsa-mir-572, hsa-mir-494, hsa-mir-376b, hsa-mir-320e, hsa-mir-186, hsa-mir-552, hsa-mir-518e, hsa-mir-1256, hsa-mir-18b, hsa-mir-22, hsa-mir-151b, hsa-mir-195, hsa-mir-190b, hsa-mir-527,
hsa-mir-590, hsa-mir-130a, hsa-mir-652, hsa-mir-126, hsa-mir-512-1, hsa-mir-7-1, hsa-mir-92b, hsa-mir-1183, hsa-mir-143, hsa-mir-500b, hsa-mir-125a, hsa-mir-378e, hsa-mir-26a-2, hsa-mir-146b, hsa-mir-449b, hsa-mir-637, hsa-mir-99a, hsa-mir-548a-3, hsa-mir-320d-2, hsa-mir-202, hsa-mir-26a-1, hsa-mir-718, hsa-mir-516b-1, hsa-mir-199b, hsa-mir-452,
hsa-mir-661, hsa-mir-550b-2, hsa-mir-376a-2, hsa-mir-34a, hsa-mir-383, hsa-mir-26b, hsa-mir-329-1, hsa-mir-938, hsa-mir-3148, hsa-mir-149, hsa-mir-636, hsa-mir-526a-1, hsa-mir-504, hsa-mir-19b-1, hsa-mir-320b-1, hsa-mir-640, hsa-mir-324, hsa-mir-548d-2, hsa-mir-409, hsa-mir-224, hsa-mir-542, hsa-mir-629, hsa-mir-145, hsa-mir-33a, hsa-mir-451b,
hsa-mir-181a-2, hsa-mir-378b, hsa-mir-454, hsa-mir-370, hsa-mir-17, hsa-mir-133a-1, hsa-mir-3179-3, hsa-mir-138-2, hsa-mir-211, hsa-mir-1469, hsa-mir-153-1, hsa-mir-520a, hsa-mir-375, hsa-mir-136, hsa-mir-600, hsa-mir-663b, hsa-mir-1258, hsa-mir-133a-2, hsa-mir-662, hsa-mir-378c, hsa-mir-448, hsa-mir-29c, hsa-mir-200b, hsa-mir-519b, hsa-mir-523,
hsa-mir-302e, hsa-mir-153-2, hsa-mir-520d, hsa-mir-92a-1, hsa-mir-30d, hsa-mir-658, hsa-mir-766, hsa-mir-208b, hsa-mir-525, hsa-mir-339, hsa-mir-192, hsa-mir-106a, hsa-mir-608, hsa-mir-941-1, hsa-mir-1266, hsa-mir-509-2, hsa-mir-1181, hsa-mir-129-1, hsa-mir-342, hsa-mir-510, hsa-mir-630, hsa-mir-365b, hsa-mir-711, hsa-mir-106b, hsa-mir-96,
hsa-let-7a-2, hsa-mir-297, hsa-mir-93, hsa-mir-1302-8, hsa-mir-1180, hsa-mir-1827, hsa-mir-410, hsa-mir-526b, hsa-mir-603, hsa-mir-196a-2, hsa-mir-335, hsa-mir-518a-2, hsa-mir-223, hsa-mir-519e, hsa-mir-487b, hsa-mir-379, hsa-mir-611, hsa-mir-1297, hsa-mir-182, hsa-mir-101-2, hsa-mir-152, hsa-mir-1302-3, hsa-mir-296, hsa-mir-147a, hsa-mir-550a-3,
hsa-mir-374b, hsa-mir-155, hsa-mir-148b, hsa-mir-369, hsa-mir-135b, hsa-mir-95, hsa-mir-30c-1, hsa-mir-325, hsa-mir-19b-2, hsa-mir-208a, hsa-mir-125b-2, hsa-mir-577, hsa-mir-214, hsa-mir-190a, hsa-mir-7-3, hsa-mir-3179-2, hsa-mir-1249, hsa-mir-492, hsa-mir-503, hsa-mir-544a, hsa-mir-944, hsa-mir-650, hsa-mir-1245b, hsa-mir-218-2, hsa-mir-3130-1,
hsa-let-7f-2, hsa-mir-513a-1, hsa-let-7c, hsa-mir-646, hsa-mir-33b, hsa-mir-450a-2, hsa-mir-216b, hsa-mir-518f, hsa-mir-9-3, hsa-mir-548a-2, hsa-mir-499a, hsa-mir-511, hsa-mir-105-2, hsa-mir-616, hsa-mir-621, hsa-mir-181d, hsa-mir-361, hsa-mir-765, hsa-mir-767, hsa-mir-615, hsa-mir-1302-6, hsa-mir-1228, hsa-mir-507, hsa-mir-575, hsa-mir-320a,
hsa-mir-15a, hsa-mir-489, hsa-mir-617, hsa-mir-548a-1, hsa-mir-602, hsa-mir-381, hsa-mir-499b, hsa-mir-330, hsa-mir-619, hsa-mir-329-2, hsa-mir-373, hsa-mir-98, hsa-mir-614, hsa-mir-425, hsa-mir-1302-2, hsa-let-7a-3, hsa-mir-30b, hsa-mir-215, hsa-mir-431, hsa-mir-518a-1, hsa-let-7f-1, hsa-mir-592, hsa-mir-196a-1, hsa-mir-378d-2, hsa-mir-451a,
hsa-mir-627, hsa-mir-539, hsa-mir-593, hsa-mir-1202, hsa-mir-455, hsa-mir-1915, hsa-mir-23b, hsa-mir-421, hsa-mir-520g, hsa-mir-154, hsa-mir-411, hsa-mir-632, hsa-mir-29b-2, hsa-mir-569, hsa-mir-302b, hsa-mir-671, hsa-mir-29b-1, hsa-mir-424, hsa-mir-29a, hsa-mir-657, hsa-mir-134, hsa-mir-191, hsa-mir-384, hsa-mir-933, hsa-mir-508,
hsa-mir-708, hsa-mir-320c-2, hsa-mir-124-3, hsa-mir-31, hsa-mir-9-2, hsa-mir-20b, hsa-mir-3130-2, hsa-mir-532, hsa-mir-142, hsa-mir-199a-2, hsa-mir-1207, hsa-mir-548c, hsa-mir-298, hsa-mir-372, hsa-mir-105-1, hsa-mir-1296, hsa-mir-605, hsa-mir-3186, hsa-mir-2861, hsa-mir-520e, hsa-mir-550a-2, hsa-mir-346, hsa-mir-371a, hsa-mir-557, hsa-mir-16-1,
hsa-mir-20a, hsa-mir-328, hsa-mir-545, hsa-mir-24-2, hsa-mir-624, hsa-mir-18a, hsa-mir-378h, hsa-let-7b, hsa-mir-32, hsa-mir-647, hsa-mir-633, hsa-mir-1229, hsa-let-7d, hsa-mir-519c, hsa-mir-675, hsa-mir-574, hsa-mir-516b-2, hsa-mir-450b, hsa-mir-217, hsa-mir-571, hsa-mir-550a-1, hsa-mir-302d, hsa-mir-522, hsa-mir-222, hsa-mir-27a,
hsa-mir-548d-1, hsa-mir-449a, hsa-mir-1287, hsa-mir-1302-5, hsa-mir-641, hsa-mir-487a, hsa-mir-1301, hsa-mir-103a-2, hsa-mir-150, hsa-mir-301a, hsa-mir-103b-1, hsa-mir-1303, hsa-mir-1233-1, hsa-mir-1275, hsa-mir-135a-2, hsa-mir-103a-1, hsa-mir-24-1, hsa-mir-429, hsa-mir-3196, hsa-mir-7-2, hsa-mir-885, hsa-mir-1286, hsa-mir-589, hsa-mir-198, hsa-mir-517c,
hsa-mir-19a, hsa-mir-363, hsa-mir-570, hsa-mir-758, hsa-mir-514a-1, hsa-mir-501, hsa-mir-941-4, hsa-mir-378f, hsa-mir-340, hsa-mir-365a, hsa-let-7e, hsa-mir-1909, hsa-mir-582, hsa-mir-663a, hsa-mir-299, hsa-mir-212, hsa-mir-517a, hsa-mir-502
